# Turnpenny-Fry Syndrome

Organism: Rattus norvegicus
Source: Rat Genome Database disease ontology annotations
Evidence codes: ISO sequence orthology

Turnpenny-Fry syndrome (TPFS) is characterized by developmental delay, impaired intellectual development, impaired growth, and recognizable facial features that include frontal bossing, sparse hair, malar hypoplasia, small palpebral fissures and oral stoma, and dysplastic 'satyr' ears. Other common findings include feeding problems, constipation, and a range of brain, cardiac, vascular, and skeletal malformations. TPFS is caused by heterozygous mutation in the PCGF2 gene on chromosome 17q12.

Genes annotated directly (1):
- Pcgf2 (polycomb group ring finger 2): ISO from OMIM; ISO from ClinVar PMID:25533962

Identifier: DOID:9001203
Synonyms: NEUROCARDIOSKELETAL SYNDROME; PCGF2-RELATED CONDITION
Parent terms: is a syndromic intellectual disability; is a Facies; is a Growth Disorders; is a Developmental Disabilities
